CKS2 (Homo sapiens): relations recorded in curated interaction databases

CKS2 interacts with ATF2 (BIND) [PMID 15546613]; BDH2 (BioGRID) [PMID 33961781]; BLZF1 (IntAct/BioGRID) [PMID 21516116]; CAMK1D (IntAct/BioGRID) [PMID 26186194, 28514442, 33961781]; CCNA1 (BioGRID) [PMID 19786724]; CCNA2 (IntAct/BioGRID) [PMID 18471975, 19483727, 26186194, 28514442, 33961781]; CCNB1 (BIND/IntAct/BioGRID) [PMID 15989971, 18471975, 19786724, 26496610, 28514442, 30674583 and 1 more]; CCNB2 (IntAct/BioGRID) [PMID 19786724, 28514442, 33961781]; CCNE1 (IntAct/BioGRID) [PMID 28514442, 33961781]; CCNO (BioGRID) [PMID 33961781]; CDC20 (IntAct/BioGRID) [PMID 28514442]; CDC37 (BioGRID) [PMID 19786724]; CDK1 (IntAct/BioGRID/HPRD) [PMID 1944283, 2227411, 18471975, 19786724, 23602568, 25852190 and 7 more]; CDK12 (BioGRID) [PMID 36736316]; CDK2 (IntAct/BioGRID) [PMID 19786724, 23455922, 25852190, 26186194, 26496610, 28514442 and 1 more]; CDK3 (IntAct/BioGRID) [PMID 26186194, 28514442, 32296183, 33961781]; CDK5 (BioGRID) [PMID 36736316]; CDK9 (BioGRID) [PMID 36736316]; CDKN1A (BioGRID) [PMID 23443559, 33961781]; CDKN1B (IntAct/BioGRID) [PMID 28514442, 33961781]; CDT1 (IntAct/BioGRID) [PMID 28514442, 33961781]; CFL1 (BioGRID) [PMID 26344197]; CKS1B (IntAct/BioGRID/HPRD) [PMID 2227411, 28514442, 33961781]; DUT (BioGRID) [PMID 26344197]; E2F1 (BIND) [PMID 11799067].
CKS2 interacts with E2F4 (BIND) [PMID 11799067, 15525513, 15782160]; EEF1A1 (IntAct/BioGRID/HPRD) [PMID 16169070]; ESPL1 (BIND) [PMID 15989971]; FZR1 (IntAct/BioGRID) [PMID 28514442, 33306668, 33961781]; GAS2L1 (IntAct/BioGRID) [PMID 28514442, 33961781]; GMNN (IntAct/BioGRID) [PMID 28514442, 33961781]; GRB2 (IntAct/BioGRID) [PMID 21988832]; HNF4A (BIND) [PMID 14988562]; HSP90AA1 (BioGRID) [PMID 19786724]; IKZF5 (IntAct/BioGRID) [PMID 28514442, 33961781]; JUN (BIND) [PMID 15546613]; KMT2A (BioGRID) [PMID 28939057]; LACC1 (IntAct/BioGRID) [PMID 26186194, 28514442, 33961781]; LDHB (BioGRID) [PMID 19786724]; MAX (BIND) [PMID 12808131]; MECP2 (BIND) [PMID 14633992]; MYC (BIND) [PMID 12808131]; NCOR1 (BIND) [PMID 15729358]; NCOR2 (BIND) [PMID 15729358]; NPAS1 (BioGRID) [PMID 33961781]; PIAS2 (BIND) [PMID 15580267]; PKMYT1 (IntAct/BioGRID) [PMID 28514442, 32707033, 33961781, 35271311]; PLEKHG2 (BioGRID) [PMID 33961781]; POLR2A (BIND) [PMID 15899964]; PRPH (BioGRID) [PMID 34079125].
CKS2 interacts with PTGR3 (IntAct/BioGRID) [PMID 28514442]; RBL2 (BIND) [PMID 15525513]; SPDYC (BioGRID) [PMID 33961781]; SPDYE4 (IntAct) [PMID 35016035]; SPDYE7P (BioGRID) [PMID 33961781]; SSBP1 (BioGRID) [PMID 19786724]; TAF1 (BIND) [PMID 12808131, 15899964]; TSC22D4 (IntAct/BioGRID/HPRD) [PMID 16189514]; UBXN6 (BioGRID) [PMID 33961781]; UNC119 (IntAct/BioGRID/HPRD) [PMID 16169070]; VTN (IntAct/BioGRID) [PMID 21988832].